Organism: Homo sapiens
Source: Probes & Drugs

Targets (8):
- KDR (kinase insert domain receptor): biochemical pActivity 8.37; cellular pActivity 7.58
- AURKA (aurora kinase A): biochemical pActivity 6.89
- SMO (smoothened, frizzled class receptor): biochemical pActivity 7.28; cellular pActivity 7.38
- MET (MET proto-oncogene, receptor tyrosine kinase): biochemical pActivity 7.68; cellular pActivity 7.3
- GPR183 (G protein-coupled receptor 183): cellular pActivity 5.7
- FPR1 (formyl peptide receptor 1): cellular pActivity 5.36
- FPR3 (formyl peptide receptor 3): cellular pActivity 5.61
- GPR35 (G protein-coupled receptor 35): cellular pActivity 5.37

Compound: MGCD-265
